Organism: Gallus gallus
Source: Gene Ontology annotations
Aspect: biological process
Evidence codes: IEA electronic annotation

Genes annotated directly (1):
- GREM1 (gremlin 1, DAN family BMP antagonist): involved in, IEA

GO term: negative regulation of bone trabecula formation
Any process that stops, prevents or reduces the frequency, rate or extent of bone trabecula formation.
Identifier: GO:1900155
Synonyms: down regulation of bone trabecula formation; down regulation of bone trabeculation; down regulation of skeletal trabecula formation; down regulation of skeletal trabeculation; down-regulation of bone trabecula formation; down-regulation of bone trabeculation
Parent terms: is a negative regulation of developmental process; is a regulation of bone trabecula formation
Regulates: negatively regulates bone trabecula formation
